# Pleuropulmonary Blastoma

Organism: Homo sapiens
Source: Harmonizome dataset DisGeNET Gene-Disease Associations
Set type: disease
Association: gene-disease associations curated from genetic association studies
Measurement: genetic association by data aggregation from genome-wide association and other genetic association studies

A pulmonary blastoma that derives_from the lung or pleural cavity. (Human Disease Ontology, DOID_4769)

Genes (20):
ATN1, TARBP2, CD6, TNFSF13B, YY1, HTN1, APOL2, DROSHA, TP53, FGF9, NTRK3, FGF10, KEAP1, RNASE3, DICER1, NCAM1, MAOA, IGF1R, IGF2, AGER

Link: https://www.disgenet.org/browser/0/1/0/C1266144
